PD179891
Homo sapiens, Probes & Drugs

Targets (5):
- MMP14 (matrix metallopeptidase 14): biochemical pActivity 6.44
- MMP9 (matrix metallopeptidase 9): biochemical pActivity 6.54
- ADAM17 (ADAM metallopeptidase domain 17): biochemical pActivity 5.41
- MMP2 (matrix metallopeptidase 2): biochemical pActivity 7.4
- MMP1 (matrix metallopeptidase 1): biochemical pActivity 6.57
